amelogenesis imperfecta hypomaturation type 2A2
Drosophila melanogaster, Alliance of Genome Resources disease annotations

An amelogenesis imperfecta that has material basis in homozygous mutation in the matrix metalloproteinase-20 gene (MMP20).

Identifier: DOID:0110060
Synonyms: AI2A2; amelogenesis imperfecta hypomaturation type IIA2; amelogenesis imperfecta, pigmented hypomaturation type, 2; amelogenesis imperfecta type IIA2
Parent terms: is a autosomal recessive disease; is a Amelogenesis Imperfecta Hypomaturation Type
Evidence codes: IEA electronic annotation

Associated genes (1):
- Mmp2 (Matrix metalloproteinase 2): implicated via orthology, IEA based on Mmp20 (Mmu)
